Set: pole plasm (GO:0045495)
Species: Drosophila melanogaster
Database: FlyEnrichr library GO Cellular Component 2018
Set type: genes annotated to a Gene Ontology cellular component

Genes (14):
CG7483, Fsn, gus, mago, nanos, osk, pgc, RapGAP1, SmB, SmD3, stau, tud, vas, vls
